Acute mountain sickness
Homo sapiens, Enrichr library Rare Diseases GeneRIF ARCHS4 Predictions

Set type: genes associated with a disease
Resource: https://www.ncbi.nlm.nih.gov/gene/about-generif

Genes (200):
A1CF, A2M, AADAC, ABCG8, ABLIM3, ACOX2, ACSM5, ADH1B, ADH6, AHSG, ALB, ALDH4A1, AMBP, ANG, ANGPTL3, ANO6, ANPEP, APLP2, APOA2, APOA5, APOC3, APOC4-APOC2, APOH, APOM, ASGR1,
ASGR2, ATRN, BOK, C1orf115, C1R, C1RL, C1S, C2, C2orf72, C3, C4A, C5, C8A, CD151, CDC42BPB, CES2, CFB, CFH, CFI, CPB2, CRAT, CREB3L3, CRIM1, CYBRD1, CYP2C18,
CYP2C9, CYP2J2, CYP4F12, CYP4F2, ECE1, EFEMP2, EHD2, ENTPD5, EPAS1, EPHX1, EPS8L2, EVC, F11, F2, F5, F7, FAM114A1, FGA, FGB, FGG, FGL1, FMO5, FN1, FNDC3B, FTCD,
G6PC1, GJB1, GLUD1, GNA11, H6PD, HDLBP, HGD, HNF4A, HPN, HPR, HPX, IGFBP4, IL13RA1, ITIH1, ITIH2, ITIH3, ITIH4, JCAD, KHK, KHNYN, KIF1C, LAMB1, LAMB2, LAMC1, LAMP1,
LASP1, LRP1, LRP10, MAOB, MAT1A, MGAT4B, MLXIPL, MMP14, MST1, MST1P2, MTTP, MYO1C, NAGLU, NBL1, NDST1, NFE2L1, NID1, NOMO1, NOMO2, NR1H4, NR1I2, NUCB1, OAF, ORM1, ORM2,
OSMR, OTC, P4HB, PAH, PALM2AKAP2, PC, PCK1, PCK2, PLA2G12B, PLG, PLOD1, POR, PRAP1, PROC, PRODH2, PROS1, PTPRM, PVR, PXDC1, RAB11FIP5, RBP4, RHOB, RHOC, RNF128, RP11-903H12.5,
RRAS, RRBP1, SAA4, SDF4, SEC16B, SEC61A1, SELENOP, SEMA4G, SERPINA1, SERPINA4, SERPINA5, SERPINA7, SERPIND1, SERPINF1, SERPINF2, SERPING1, SH3PXD2A, SLC12A4, SLC28A1, SLC2A2, SLC38A3, SLC39A14, SLC39A5, SLC39A7, SLC5A9,
SMLR1, SNX33, SNX9, SORBS3, SPSB1, SPTBN1, SURF4, TAOK2, TF, TGFBR2, TGOLN2, TIMP2, TJP2, TM4SF5, TMBIM1, TMEM37, TMEM63B, TMEM82, TNS2, TNS3, TRAM2, TSPAN9, UGT2B10, UGT2B7, VTN
